regulation of blood pressure
Homo sapiens, miEAA, miRPathDB GO Biological process mature

microRNAs (5):
hsa-miR-125b-1-3p, hsa-miR-130a-3p, hsa-miR-199a-3p, hsa-miR-199a-5p, hsa-miR-490-5p
